Organism: Homo sapiens
Source: Harmonizome dataset DISEASES Text-mining Gene-Disease Association Evidence Scores
Set type: disease
Association: gene-disease associations from automated text-mining of biomedical literature
Measurement: association by text-mining

Genes (151):
ALPG, ALPP, ALPL, ABCB4, SEPSECS, NISCH, GGT1, GOT1, GOT2, GPBAR1, HLA-C, LTF, SP100, MADCAM1, CCL25, PRTN3, NR1H4, CTSG, GGT2P, CD79A, HES1, CD40LG, BPI, RIMBP2, MICA,
ALB, TNFRSF21, KRT19, CD4, CLDN1, DAGLB, CFTR, MPO, MST1, ENAM, HLA-DRB1, TNF, KRT7, F2, SLC10A1, ABCC4, NR1I2, PDZD2, ABCB11, ASGR2, ATP8B1, HLA-A, ASGR1, DMBT1, UTP4,
SLCO1C1, FUT2, KHDRBS3, DLG5, ARL6IP5, ENO1, NOD2, HLA-DRB3, IL10, HLA-E, BAAT, PNPLA3, KRAS, TJP2, ICAM1, GPC6, HLA-DRB4, CIC, GPR35, ABO, CARD10, NRAS, SLC22A4, IL6, TP53,
SLC22A5, CCR5, MICB, SP140, OPTN, DPF2, NOX3, CTDSP2, ADAD1, CDKN2A, CA2, MMP3, SLC4A2, FOXP3, NCAM1, STPG1, TCF4, HLA-B, HLA-DRB5, HRAS, NUDT1, RDX, ZMIZ1, SNRNP40, RELT,
NOTCH1, VPS33B, CD86, CLDN7, JAG1, ATG16L1, BLTP1, NKX2-3, NTHL1, EYA4, SMUG1, SULT2A1, PSMA2, NEIL1, TNFAIP6, MMEL1, SLC51A, MCOLN1, ENPP2, PTPRE, MTX1, OGDH, GNPTAB, TFF3, NDUFS3,
SLCO1B1, IL1B, PTPN22, ARHGEF7, ARG1, PIDD1, PDZK1, SPART, IL2RA, CCN2, HLA-DQA1, DLAT, SLCO2B1, NEU2, ACTA1, SLCO4A1, RPL5, TJP1, PER3, MUC4, WNT2B, LTBP3, CP, IL2, AIRE,
GLRX

Gene set: sclerosing cholangitis
